# CD9

Organism: Homo sapiens
Source: miEAA, miRTarBase mature

microRNAs (13):
- hsa-miR-298
- hsa-miR-326
- hsa-miR-335-5p
- hsa-miR-3613-3p
- hsa-miR-3677-5p
- hsa-miR-3688-5p
- hsa-miR-4282
- hsa-miR-4460
- hsa-miR-4470
- hsa-miR-4727-3p
- hsa-miR-495-3p
- hsa-miR-5688
- hsa-miR-8084
